Organism: Xenopus tropicalis
Source: Gene Ontology annotations
Aspect: biological process
Evidence codes: IEA electronic annotation

Genes annotated directly (1):
- osr1 (odd-skipped related transcription factor 1): acts upstream of or within, IEA

GO term: pronephric glomerulus morphogenesis
The process in which the anatomical structures of the pronephric glomerulus are generated and organized. The pronephric glomerulus is part of the pronephric nephron and is restricted to one body segment.
Identifier: GO:0035775
Parent terms: is a glomerulus morphogenesis; part of pronephric glomerulus development
